mucopolysaccharidosis type VII
Mus musculus, Rat Genome Database disease ontology annotations

A mucopolysaccharidosis characterized by a deficiency of the lysosomal enzyme beta-glucuronidase resulting in the inability to degrade glucuronic acid-containing glycosaminoglycans.

Identifier: DOID:12803
Synonyms: beta-glucuronidase deficiency; deficiency of beta-glucuronidase; GUSB Deficiency; GUSB-RELATED DISORDER; MPS7; MPS VII
Parent terms: is a mucopolysaccharidosis
Evidence codes: IAGP association of genotype and phenotype; ISO sequence orthology

Genes annotated directly (1):
- Gusb (glucuronidase, beta): IAGP from MouseDO; ISO from CTD; ISO from OMIM; 2 more
